Organism: Rattus norvegicus
Source: miEAA, GO Annotations indirect mature

microRNAs (19):
rno-let-7d-3p, rno-miR-127-3p, rno-miR-129-5p, rno-miR-132-3p, rno-miR-138-5p, rno-miR-140-5p, rno-miR-144-3p, rno-miR-200a-3p, rno-miR-203a-3p, rno-miR-21-3p, rno-miR-21-5p, rno-miR-212-3p, rno-miR-216a-5p, rno-miR-26a-5p, rno-miR-26b-5p, rno-miR-34a-5p, rno-miR-351-5p, rno-miR-93-5p, rno-miR-9a-5p

microRNA set: negative regulation of cellular senescence (GO:2000773)
